# positive regulation of heart rate

Organism: Xenopus tropicalis
Source: Gene Ontology annotations
Aspect: biological process
Evidence codes: IBA biological aspect of ancestor

Any process that activates or increases the frequency or rate of heart contraction.

Genes annotated directly (1):
- adm (adrenomedullin): involved in, IBA

Identifier: GO:0010460
Parent terms: is a regulation of heart rate; is a positive regulation of heart contraction
